# ADGRL1

Organism: Homo sapiens
Source: miEAA, miRTarBase mature

microRNAs (91):
- hsa-miR-103a-3p
- hsa-miR-1207-5p
- hsa-miR-1233-5p
- hsa-miR-1249-5p
- hsa-miR-1285-3p
- hsa-miR-1299
- hsa-miR-1321
- hsa-miR-1343-5p
- hsa-miR-140-3p
- hsa-miR-149-3p
- hsa-miR-1587
- hsa-miR-16-5p
- hsa-miR-197-5p
- hsa-miR-27a-3p
- hsa-miR-27b-3p
- hsa-miR-30c-1-3p
- hsa-miR-30c-2-3p
- hsa-miR-3125
- hsa-miR-3132
- hsa-miR-3150a-3p
- hsa-miR-3154
- hsa-miR-3175
- hsa-miR-3179
- hsa-miR-3187-5p
- hsa-miR-3202
- hsa-miR-328-3p
- hsa-miR-3620-5p
- hsa-miR-3667-5p
- hsa-miR-3916
- hsa-miR-4270
- hsa-miR-4441
- hsa-miR-4492
- hsa-miR-4496
- hsa-miR-4498
- hsa-miR-4524a-3p
- hsa-miR-4524b-3p
- hsa-miR-4650-3p
- hsa-miR-4650-5p
- hsa-miR-4656
- hsa-miR-4675
- hsa-miR-4715-5p
- hsa-miR-4716-3p
- hsa-miR-4723-5p
- hsa-miR-4728-5p
- hsa-miR-4739
- hsa-miR-4741
- hsa-miR-4747-5p
- hsa-miR-4756-5p
- hsa-miR-4757-5p
- hsa-miR-4763-3p
- hsa-miR-4795-5p
- hsa-miR-491-5p
- hsa-miR-5001-5p
- hsa-miR-5007-5p
- hsa-miR-513a-5p
- hsa-miR-5189-5p
- hsa-miR-5192
- hsa-miR-5196-5p
- hsa-miR-5698
- hsa-miR-612
- hsa-miR-6128
- hsa-miR-6721-5p
- hsa-miR-6731-5p
- hsa-miR-6744-3p
- hsa-miR-6754-5p
- hsa-miR-6755-5p
- hsa-miR-6756-5p
- hsa-miR-6763-5p
- hsa-miR-6766-5p
- hsa-miR-6778-5p
- hsa-miR-6785-5p
- hsa-miR-6786-5p
- hsa-miR-6788-5p
- hsa-miR-6794-5p
- hsa-miR-6797-5p
- hsa-miR-6825-5p
- hsa-miR-6829-5p
- hsa-miR-6859-5p
- hsa-miR-6860
- hsa-miR-6870-5p
- hsa-miR-6878-5p
- hsa-miR-6883-5p
- hsa-miR-6888-5p
- hsa-miR-7111-5p
- hsa-miR-762
- hsa-miR-766-5p
- hsa-miR-8085
- hsa-miR-875-3p
- hsa-miR-92a-2-5p
- hsa-miR-939-5p
- hsa-miR-9500
